microRNA set: TAS2R5
Species: Homo sapiens
Database: miEAA, miRTarBase mature

microRNAs (33):
hsa-miR-122-3p, hsa-miR-122-5p, hsa-miR-1247-3p, hsa-miR-1267, hsa-miR-1292-3p, hsa-miR-1307-3p, hsa-miR-143-5p, hsa-miR-1976, hsa-miR-2276-3p, hsa-miR-3135b, hsa-miR-3622b-5p, hsa-miR-3652, hsa-miR-367-5p, hsa-miR-4279, hsa-miR-4423-5p, hsa-miR-4430, hsa-miR-4438, hsa-miR-4638-5p, hsa-miR-4722-3p, hsa-miR-504-3p, hsa-miR-5693, hsa-miR-5698, hsa-miR-6499-3p, hsa-miR-6501-5p, hsa-miR-6727-3p,
hsa-miR-6741-3p, hsa-miR-6747-3p, hsa-miR-6789-3p, hsa-miR-6812-3p, hsa-miR-6843-3p, hsa-miR-6848-3p, hsa-miR-7151-3p, hsa-miR-744-3p
